# PMC5832166-6913594.f7.xlsx-ALL Entities CC Vs CNT down-GeneSymbol

Organism: Homo sapiens
Source: Enrichr library Rummagene signatures
Set type: gene sets mined from supplementary tables of open-access papers
Resource: https://rummagene.com/

Labelled down (1589):
ABHD11, ABHD16B, ABHD5, ABL2, ACAT2, ACCSL, ACER2, ACOT7, ACTN3, ACVR1C, ADAM19, ADAMTS1, ADAMTS6, ADAMTSL1, ADAMTSL2, ADARB1, ADCK2, ADCY2, ADCY3, ADGRG6, ADRB2, AFAP1, AFP, AHCTF1, AIDA,
AJUBA, AK2, AKAP12, ALCAM, ALDH4A1, ALDOC, ALG10, ALG10B, ALMS1, ALS2, ALYREF, AMD1, AMIGO2, AMIGO3, AMOTL2, ANKFY1, ANKRD1, ANKRD13A, ANKRD33B, ANKRD39, ANKRD7, ANLN, ANP32B, ANP32E, AOPEP,
AOX1, AP1M1, AP1M2, AP1S3, APAF1, APLN, APOBEC3B, APOBEC3D, APOBEC3F, APOBEC3G, APOBEC3H, AREG, ARF3, ARHGAP11A, ARHGAP18, ARHGAP19, ARHGAP21, ARHGAP29, ARHGAP33, ARHGEF10, ARHGEF2, ARHGEF7, ARID1B, ARID4B, ARL13B,
ARL4A, ARL6IP1, ARL6IP6, ARMC1, ARPC5L, ARPIN, ARPP19, ARSJ, AS3MT, ASB1, ASB12, ASF1B, ASPM, ASXL1, ATAD2, ATAD3A, ATAD3B, ATAD3C, ATAD5, ATL2, ATL3, ATMIN, ATP23, ATP6V0A4, ATP8B1,
ATPAF1, ATRIP, AUNIP, AURKA, AURKB, AXL, BARD1, BARHL1, BATF3, BCCIP, BCL2, BCL2L1, BCL2L12, BCL7C, BDNF, BEND7, BIK, BIRC5, BLM, BMAL2, BMP2K, BNC1, BOK, BOLA3, BOP1,
BORA, BRCA1, BRCA2, BRI3BP, BRIP1, BRIX1, BRME1, BST1, BTBD3, BTG3, BUB1, BUB1B, BUB3, BUD13, BZW1, C1QTNF2, C5, CA6, CABLES2, CACYBP, CALM1, CALM2, CALM3, CAMSAP1, CAPN9,
CASD1, CASZ1, CAV1, CAV2, CAV3, CAVIN2, CBX1, CBX2, CBX5, CCBE1, CCDC134, CCDC137, CCDC138, CCDC14, CCDC148, CCDC15, CCDC150, CCDC177, CCDC18, CCDC190, CCDC34, CCDC77, CCDC80, CCDC82, CCDC85A,
CCDC85C, CCL4, CCL4L1, CCL4L2, CCM2, CCN1, CCN2, CCNA2, CCNB1, CCNB2, CCNB3, CCND3, CCNE2, CCNF, CCP110, CCSAP, CD274, CD83, CDAN1, CDC20, CDC23, CDC25A, CDC25C, CDC45, CDC6,
CDC7, CDCA2, CDCA3, CDCA4, CDCA5, CDCA7, CDCA7L, CDCA8, CDH2, CDH4, CDK1, CDK15, CDK2, CDK8, CDKL1, CDKN2C, CDKN2D, CDKN3, CDR2, CDT1, CDV3, CEACAM1, CEACAM5, CEACAM6, CEACAM7,
CENPA, CENPE, CENPF, CENPH, CENPI, CENPK, CENPL, CENPM, CENPN, CENPO, CENPP, CENPQ, CENPT, CENPU, CENPW, CEP128, CEP135, CEP152, CEP170, CEP192, CEP43, CEP44, CEP55, CEP57, CEP57L1,
CEP72, CEP76, CEP78, CEP85, CEP85L, CEP89, CEP97, CERS6, CETN3, CFAP20, CFAP45, CFAP46, CGN, CHAC2, CHAF1A, CHAF1B, CHD2, CHEK1, CHEK2, CHIC2, CHML, CHRD, CHRNA5, CHRNB3, CHST10,
CHTF18, CIP2A, CIT, CKAP2, CKAP2L, CKAP5, CKLF, CKS1B, CKS2, CLDN12, CLDN2, CLIC4, CLMN, CLN6, CLSPN, CLTB, CMC2, CMKLR2, CNEP1R1, CNN1, CNOT9, CNRIP1, CNST, CNTNAP3, CNTNAP3B,
CNTNAP3C, CNTRL, CNTROB, COBLL1, COL27A1, COMMD2, COQ2, CORO1C, CORO2A, CPA4, CPAP, CPED1, CRIM1, CRK, CROT, CSE1L, CSRP2, CTAGE1, CTAGE15, CTAGE4, CTAGE6, CTAGE8, CTAGE9, CTDSPL, CTDSPL2,
CTNNAL1, CTNNBIP1, CTNND2, CTPS1, CTPS2, CTSC, CXCL12, CYCS, CYP4A11, CYP4A22, DAW1, DAZAP1, DBF4, DBNDD2, DBT, DCAF15, DCK, DCLRE1A, DCLRE1B, DCLRE1C, DCP2, DCTPP1, DDAH1, DDI2, DDIAS,
DDX11, DDX11L8, DDX12P, DDX31, DDX39A, DEF6, DEK, DENND1A, DENND2A, DENND5B, DEPDC1, DEPDC1B, DEPDC7, DHCR24, DHDDS, DHFR, DHFR2, DHRS11, DIAPH1, DIAPH3, DIDO1, DIP2A, DIS3L, DKK1, DKK2,
DLC1, DLG2, DLGAP5, DMC1, DMD, DNA2, DNAJC9, DNMT1, DONSON, DPF3, DPH6, DPY19L2, DPY19L2P1, DPY19L2P2, DPY19L3, DPYD, DQX1, DR1, DSCC1, DSN1, DSP, DST, DTL, DTYMK, DUSP1,
DUSP14, DYNC2I1, DYNC2I2, DZIP1L, E2F1, E2F2, E2F3, E2F7, E2F8, EBF2, ECI2, ECT2, EDN1, EEF1AKMT2, EEIG2, EFNB2, EHD1, EID2B, EIF1AX, EIF1AY, EIF4E, EIF4EBP1, EIF5A2, ELAVL1, ELMO3,
EME1, EMG1, EML6, ENC1, ENTREP1, EPB41L2, EPB41L4B, EPG5, EPHA2, EPHB1, EPM2AIP1, ERBB3, ERBIN, ERCC6L, ERGIC1, ERI1, ERI2, ESCO2, ESM1, ESPL1, ETV4, EVA1A, EXO1, EXOC6, EXOSC2,
EXOSC7, EXOSC8, EXOSC9, EYA3, EZH2, EZHIP, EZR, F2R, F2RL2, FAAP20, FAAP24, FABP5, FABP5P3, FAM107B, FAM110A, FAM111A, FAM161A, FAM167A, FAM169A, FAM180A, FAM24A, FAM24B, FANCA, FANCB, FANCC,
FANCD2, FANCE, FANCG, FANCI, FANCM, FAR1, FARP1, FARSB, FAXC, FBRSL1, FBXL5, FBXO43, FBXO48, FBXO5, FBXW2, FEN1, FERD3L, FERMT2, FGF1, FGF2, FGF22, FGF5, FHL2, FIG4, FIGN,
FIGNL1, FJX1, FKBP5, FLNC, FLOT2, FN3KRP, FNDC3A, FOSL1, FOXC2, FOXE1, FOXJ2, FOXM1, FOXRED1, FST, FUBP1, G2E3, GABPB1, GAPVD1, GART, GAS2L2, GAS2L3, GDF6, GEMIN2, GEMIN4, GEMIN6,
GEN1, GFM1, GGCT, GGTA1, GINS1, GINS2, GINS3, GINS4, GIT2, GJC1, GLI2, GLO1, GLTP, GMNN, GMPPB, GMPS, GNB4, GNG4, GNPNAT1, GPATCH1, GPATCH2L, GPATCH4, GPD2, GPN3, GPR160,
GPR176, GPR180, GPR19, GPR37, GPRC5A, GPSM2, GRAMD1C, GRAP, GRAPL, GRHL1, GRIA4, GRK6, GRM4, GRPR, GSG1, GSTCD, GTSE1, H1-3, H1-4, H1-5, H2AC12, H2AC20, H2AC21, H2AC4, H2AC7,
H2AC8, H2AX, H2AZ1, H2AZ2, H2BC11, H2BC26, H3C13, H3C14, H3C15, H3C2, H4C1, H4C11, H4C12, H4C13, H4C14, H4C15, H4C16, H4C2, H4C3, H4C4, H4C5, H4C6, H4C8, H4C9, HACD2,
HAPLN1, HAS2, HASPIN, HAT1, HAUS1, HAUS2, HAUS3, HAUS5, HAUS6, HAUS8, HBEGF, HBS1L, HCFC1, HDAC8, HEATR1, HELLS, HERC4, HHIP, HIC1, HIPK1, HIRIP3, HJURP, HMGA2, HMGB1, HMGB2,
HMGB3, HMGN1, HMGN2, HMMR, HNRNPA1, HNRNPA1L2, HNRNPA1L3, HNRNPAB, HNRNPD, HNRNPH3, HOGA1, HP, HPR, HPRT1, HPS4, HPS5, HPSE, HRAS, HROB, HS1BP3, HS3ST3B1, HS3ST5, HSPA14, HSPA2, HYI,
HYLS1, ICMT, IDH2, IFNAR2, IFRD2, IGFBP1, IGFLR1, IKBIP, IL12A, IL1RAP, ILDR2, IMMT, IMPDH2, IMPG2, INCENP, ING1, ING3, INIP, INPP4A, INPP5A, IPO5, IPO7, IQCC, IQGAP3, ISY1,
ISY1-RAB43, ITGA6, ITGB1BP1, ITGB3BP, ITPK1, JADE1, JCAD, JPT1, KANK1, KANSL2, KATNAL1, KATNBL1, KCNK6, KCNU1, KCTD19, KCTD20, KCTD4, KCTD9, KDM4D, KDM4E, KDM4F, KHK, KHSRP, KIAA1549L, KIF11,
KIF14, KIF15, KIF16B, KIF18A, KIF20A, KIF20B, KIF22, KIF23, KIF24, KIF2C, KIF4A, KIF4B, KIF5B, KIFC1, KIR2DL1, KIR2DL2, KIR2DL3, KIR2DL4, KIR2DL5A, KIR2DL5B, KIR2DP1, KIR2DS1, KIR2DS2, KIR2DS3, KIR2DS4,
KIR2DS5, KIR3DL1, KIR3DL2, KIR3DL3, KIR3DP1, KIR3DS1, KIRREL3, KIT, KLF2, KLF5, KLF6, KLHL15, KLHL23, KLHL7, KMT2A, KMT2C, KMT5A, KMT5B, KNL1, KNSTRN, KNTC1, KPNA2, KPNB1, KPRP, KRABD5,
KRAS, KRT14, KRT17, KRT18, KRT19, KRT33A, KRT80, KRT83, KRT9, KRTAP1-1, KRTAP1-3, KRTAP1-4, KRTAP1-5, KRTAP19-1, KRTAP19-3, KRTAP19-5, KRTAP19-6, KRTAP2-1, KRTAP2-2, KRTAP2-3, KRTAP2-4, KRTAP20-2, KRTAP4-11, L2HGDH, LAD1,
LAG3, LAMC2, LBR, LCE1B, LCE1C, LCE1E, LCE1F, LCLAT1, LCOR, LCORL, LETM2, LHX2, LIG1, LIMS2, LIN52, LIN54, LIN9, LIPE, LMNB1, LMNB2, LMO7, LNPK, LNX1, LOX, LRATD1,
LRR1, LRRC71, LRRC75A, LRRC8B, LRRC8C, LRRCC1, LRRFIP2, LRTOMT, LSM11, LSM3, LSM4, LSM5, LUZP1, LY6G5B, LY6K, LYAR, LYPD1, LYPD6, LYRM7, MAB21L3, MACF1, MACIR, MAD2L1, MAD2L2, MAFF,
MAGI1, MAGOHB, MAP3K5, MAP3K7CL, MAP6D1, MAPK8, MAPRE1, MASTL, MATN1, MB21D2, MBD1, MBOAT1, MCF2L, MCHR1, MCM10, MCM2, MCM3, MCM4, MCM5, MCM6, MCM7, MCM8, MCMBP, MDC1, MED30,
MELK, MEOX2, METAP2, MFAP3L, MFAP5, MGAM, MIA2, MICAL3, MICALL1, MIS12, MIS18A, MIS18BP1, MISP, MKI67, MLF1, MLX, MMD, MMS22L, MND1, MNS1, MOK, MORN3, MPHOSPH9, MPP4, MPP7,
MPRIP, MRE11, MRM2, MROH1, MRPL3, MRPL38, MRTO4, MSH2, MTBP, MTFR1, MTFR2, MTHFD1L, MTHFD2, MTMR12, MTX3, MXD3, MYB, MYBL1, MYBL2, MYCBP, MYLK2, MYO19, MYO1A, MYO7B, MYPN,
MZT1, NAA50, NAALADL2, NADK, NASP, NCAPD2, NCAPD3, NCAPG, NCAPG2, NCAPH2, NCBP1, NCEH1, NDC1, NDC80, NDE1, NECTIN1, NEDD1, NEDD9, NEIL3, NEK2, NEK7, NEMP1, NEMP2, NETO2, NEURL1B,
NF2, NFIB, NHSL1, NIPAL3, NKX3-1, NLE1, NLGN1, NLRP10, NMT2, NOG, NOL10, NOL4L, NOX4, NPR3, NR2C2AP, NRAS, NREP, NRF1, NRG1, NRGN, NRM, NSD2, NSD3, NT5DC3, NT5E,
NTF3, NTMT1, NTN4, NUAK2, NUCKS1, NUDCD1, NUDT1, NUDT15, NUDT21, NUF2, NUP107, NUP155, NUP188, NUP205, NUP35, NUP43, NUP50, NUP58, NUP62, NUP85, NUP88, NUP93, NUP98, NUSAP1, NXN,
NXT1, OBI1, ODF2, OGFRL1, OGG1, OIP5, OR10H3, OR10H4, OR1D2, OR1D4, OR1D5, OR2A25, OR2M2, OR2M3, OR2M5, OR2M7, OR3A1, OR3A3, OR4C15, OR4Q3, OR6F1, OR6K2, ORC1, ORC6, OSBPL5,
OTUD6B, OXR1, OXTR, PA2G4, PABIR2, PABPC4, PADI1, PAFAH1B3, PAK1, PAN3, PANK4, PAQR3, PAQR4, PARD3, PARD6A, PARP1, PARP2, PARPBP, PAWR, PAX7, PBDC1, PBK, PBX3, PBX4, PCBD2,
PCDHGC4, PCGF5, PCLAF, PCNA, PDCD1LG2, PDE1C, PDLIM1, PDPK1, PDPK2P, PDRG1, PDS5B, PDSS1, PDXP, PEA15, PEAR1, PFAS, PFKL, PGAM5, PGGT1B, PHF19, PHF20L1, PHF7, PHLPP1, PIF1, PIGA,
PIM1, PIMREG, PINX1, PKIA, PKMYT1, PKN3, PKP4, PLAGL2, PLAT, PLCB2, PLCE1, PLCG2, PLCL2, PLCXD1, PLCXD2, PLEK2, PLK1, PLK2, PLK4, PLLP, PLP2, PLS1, PLXNA2, PLXNA4, PM20D2,
PNMA2, PNRC2, POC1A, PODXL, POFUT1, POLA1, POLA2, POLD1, POLD3, POLE, POLE2, POLE3, POLH, POLQ, POLR1E, POLR1G, POLR2D, POLR3G, POLR3K, POU4F1, PPIP5K2, PPM1F, PPM1G, PPP1CC, PPP1R36,
PPP2R3B, PPP2R5C, PPP5C, PPP6C, PPTC7, PRADC1, PRC1, PRDM2, PRDM8, PRDX4, PRICKLE1, PRIM1, PRIM2, PRKAA2, PRKACB, PRKAG2, PRKAR1B, PROSER1, PROSER2, PRPF4, PRPS1L1, PRPS2, PRR11, PRR16, PRR3,
PRXL2B, PSG1, PSG3, PSG4, PSG6, PSG7, PSG8, PSG9, PSIP1, PSMB11, PSMC3IP, PSMD9, PSRC1, PTAR1, PTBP1, PTBP3, PTCD2, PTGS2, PTPRB, PTPRF, PTPRG, PTPRQ, PTTG1, PTTG2, PTTG3P,
PTX3, PVR, PXMP2, PXMP4, PXN, QKI, RAB32, RAB38, RAB3B, RAB3D, RAB3IP, RABIF, RACGAP1, RAD1, RAD18, RAD21, RAD23B, RAD51, RAD51AP1, RAD51C, RAD51D, RAD54B, RAD54L, RAI2, RALGAPA1,
RALGPS1, RALGPS2, RANBP1, RANGAP1, RAP2A, RAPGEF6, RASSF1, RASSF7, RAVER1, RAX, RBBP5, RBBP8, RBL1, RBM14, RBM14-RBM4, RBM24, RBMS3, RBMX, RCAN3, RCC1, RCCD1, RDM1, RECK, RECQL4, REEP4,
RELL1, RFC2, RFC3, RFC4, RFC5, RFLNA, RFLNB, RFWD3, RFX8, RGMB, RGS12, RGS4, RGS7, RHBDL2, RHEBL1, RHNO1, RHOB, RHPN2, RHPN2P1, RIBC2, RIMS1, RMI1, RMI2, RNASEH2A, RNF152,
RNF4, RNF7, RNGTT, RNPS1, ROBO2, ROR1, RP2, RPA1, RPA2, RPA3, RPL28, RPL39L, RPS6KA2, RPS6KA4, RRM1, RRM2, RRP7A, RRP7BP, RSKR, RTKN2, RTTN, RUFY4, RUMY1, RUMY2, RUMY3,
RUMY4, RUNX1, RUVBL1, RXRG, S1PR1, S1PR3, SAAL1, SAC3D1, SACK1D, SAE1, SAMD4A, SANBR, SAP30, SAPCD2, SASS6, SCAF11, SCAI, SCARA3, SCART1, SCLT1, SCLY, SCML2, SCN9A, SCYL2, SDR42E1,
SEC61A2, SEH1L, SEMA3A, SEPHS1, SERAC1, SERBP1, SERINC2, SERPINE1, SERTAD2, SERTAD4, SET, SETD1B, SETD3, SETSIP, SFMBT1, SFXN2, SGK1, SGMS2, SGO1, SGO2, SH2D4A, SH3BP1, SH3RF1, SH3TC2, SHCBP1,
SHLD1, SHMT1, SIGLEC10, SIGLEC11, SIGLEC16, SIMC1, SIPA1L3, SIX2, SKA1, SKA2, SKA3, SKP2, SLBP, SLC16A12, SLC1A4, SLC24A1, SLC25A10, SLC25A15, SLC25A19, SLC25A24, SLC25A40, SLC29A1, SLC2A14, SLC2A3, SLC30A2,
SLC44A2, SLC4A4, SLC4A8, SLC5A10, SLC6A2, SLC7A1, SLC7A4, SLC8A1, SLCO1A2, SLF1, SLF2, SLMAP, SMC1A, SMC2, SMC4, SMCO1, SMIM13, SMIM45, SMIM8, SMPD3, SMS, SMTN, SMURF2, SNAPC1, SNRNP70,
SNRPA1, SNRPB, SNRPD1, SNRPD3, SNRPE, SNX24, SOCS7, SOX3, SPAG1, SPAG5, SPATA33, SPC24, SPC25, SPDL1, SPECC1L, SPIN4, SPIRE1, SPRTN, SPRY3, SPRY4, SPTLC1, SRM, SSR3, ST6GALNAC2, ST6GALNAC5,
STAC, STAG3, STAMBPL1, STARD13, STIL, STIM2, STK24, STK32B, STMN1, STYK1, SUGP1, SUPT16H, SUV39H1, SUV39H2, SVIP, SYBU, SYNE1, SYNE2, SYNE3, SYNPO, SYTL4, TACC3, TADA2B, TAF5, TAF5L,
TAGLN3, TAS2R60, TBC1D31, TCF19, TCHP, TCOF1, TCP11L1, TDP1, TEAD4, TEDC1, TEDC2, TENM1, TENT4B, TENT5B, TEX30, TFAM, TFDP1, TFDP3, TGFB2, TGM2, THBS1, THOC3, THOP1, TIAM2, TICRR,
TIMELESS, TIMM10, TIMM21, TIMM8A, TIPIN, TIRAP, TK1, TLCD4, TLE4, TLL1, TLNRD1, TM4SF1, TM4SF4, TMA16, TMEM106A, TMEM106C, TMEM120B, TMEM178B, TMEM201, TMEM237, TMEM47, TMEM54, TMEM71, TMEM81, TMEM87A,
TMEM97, TMOD3, TMPO, TMSB15A, TNFRSF11A, TNFRSF11B, TNRC6C, TOE1, TOMM40, TOMM5, TOMT, TONSL, TOP2A, TOPBP1, TOX, TP53RK, TPM1, TPM3, TPRKB, TPX2, TRAF2, TRAIP, TRDMT1, TRIM11, TRIM14,
TRIM24, TRIM59, TRIP13, TRMT10A, TRMT5, TRMT9B, TROAP, TRPC4, TRPM2, TSC22D2, TSEN15, TSLIG3B, TSPAN13, TTC24, TTC28, TTF1, TTF2, TTK, TTLL5, TTPAL, TUBA1A, TUBA1B, TUBA1C, TUBB, TUBB2A,
TUBB4B, TUBD1, TUBG1, TUBG2, TUBGCP3, TUFT1, TWIST2, TYMS, UAP1, UBA2, UBALD2, UBAP2, UBASH3B, UBE2C, UBE2D3, UBE2J2, UBE2S, UBE2T, UBIAD1, UBR7, UCHL5, UCK2, UCP2, UGCG, UHMK1,
UHRF1, UMPS, UNC119B, USP1, USP10, USP11, UTRN, VAPB, VDAC3, VGLL3, VIT, VKORC1L1, VLDLR, VOPP1, VPS53, VRK1, VSIG10, WDHD1, WDR4, WDR62, WDR76, WDR89, WEE1, WNK4, WNT5B,
WNT7B, WRAP53, WSB2, WWC1, XRCC3, XRCC4, XTBD1, YEATS4, YIF1B, YWHAH, ZAR1L, ZBTB18, ZFP62, ZFPM2, ZGRF1, ZIK1, ZMYM1, ZNF107, ZNF160, ZNF208, ZNF250, ZNF347, ZNF367, ZNF45, ZNF473,
ZNF551, ZNF665, ZNF703, ZNF729, ZNF878, ZNF880, ZNF91, ZNF99, ZSCAN5A, ZSCAN5B, ZSCAN5C, ZSCAN5DP, ZWILCH, ZWINT

Study: PMC5832166
